# regulation of natural killer cell activation

Organism: Canis lupus familiaris
Source: Gene Ontology annotations
Aspect: biological process
Evidence codes: IEA electronic annotation; ISS sequence or structural similarity

Any process that modulates the frequency, rate or extent of natural killer cell activation.

Genes annotated directly (2):
- DCAF15 (DDB1 and CUL4 associated factor 15): involved in, IEA
- LEP (leptin): involved in, IEA; ISS

Further genes annotated to more specific terms (12):
CLEC12A, FGR, GAS6, HAVCR2, IL12A, IL12B, IL23A, PIBF1, PRDM1, RASGRP1, TYROBP, ZNF683

Identifier: GO:0032814
Synonyms: regulation of NK cell activation
Parent terms: is a regulation of lymphocyte activation
Regulates: regulates natural killer cell activation
Child terms with annotated genes: negative regulation of natural killer cell activation (4); positive regulation of natural killer cell activation (6); regulation of natural killer cell proliferation (3); regulation of natural killer cell differentiation (4)
